# autosomal dominant Robinow syndrome 2

Organism: Homo sapiens
Source: Rat Genome Database disease ontology annotations
Evidence codes: IAGP association of genotype and phenotype

A Robinow syndrome characterized by autosomal dominant inheritance of mesomelic limb shortening, genital hypoplasia, and distinctive facial features that has material basis in heterozygous mutation in the DVL1 gene on chromosome 1p36.

Genes annotated directly (4):
- CHN1 (chimerin 1): IAGP from ClinVar
- DVL1 (dishevelled segment polarity protein 1): IAGP from ClinVar; IAGP from OMIM; IAGP from ClinVar PMID:25741868; 4 more
- FZD2 (frizzled class receptor 2): IAGP from ClinVar PMID:28492532; IAGP from ClinVar PMID:29276006
- DVL3 (dishevelled segment polarity protein 3): IAGP from ClinVar PMID:29276006

Identifier: DOID:0060765
Synonyms: DRS2; DVL1-RELATED CONDITION
Parent terms: is a autosomal dominant disease; is a Robinow syndrome
